Organism: Homo sapiens
Source: Enrichr library PFOCR Pathways 2023
Set type: genes read from a pathway figure of a published paper
Resource: https://pfocr.wikipathways.org/

Genes (17):
- LIN28B (lin-28 RNA binding posttranscriptional regulator B)
- MST1 (macrophage stimulating 1)
- CCN2 (cellular communication network factor 2)
- AJUBA (ajuba LIM protein)
- VGLL4 (vestigial like family member 4)
- PLCB4 (phospholipase C beta 4)
- CD44 (CD44 molecule (IN blood group))
- NF2 (NF2, moesin-ezrin-radixin like (MERLIN) tumor suppressor)
- SAV1 (salvador family WW domain containing protein 1)
- MYC (MYC proto-oncogene, bHLH transcription factor)
- TAFAZZIN (tafazzin, phospholipid-lysophospholipid transacylase)
- FOXM1 (forkhead box M1)
- YAP1 (Yes1 associated transcriptional regulator)
- LATS2 (large tumor suppressor kinase 2)
- CCND1 (cyclin D1)
- LATS1 (large tumor suppressor kinase 1)
- AMOT (angiomotin)

Gene list: PMC5923345 F1
Study: PMC5923345
